Disease: parietal foramina
Species: Rattus norvegicus
Database: Alliance of Genome Resources disease annotations
Description: An inherited neural tube defect that is characterized by enlarged openings in the parietal bones of the skull, has material basis in mutation in the ALX4 gene or MSX2 gene.
Identifier: DOID:0060285
Synonyms: Caitlin marks; Catlin marks; Cranium Bifidum, Hereditary; Cranium Bifidum Occultum; Enlarged Parietal Foramina; foramina parietalia permagna
Parent terms: is a neural tube defect; is a Encephalocele
Evidence codes: IEA electronic annotation

Associated genes (2):
- Alx4 (ALX homeobox 4): implicated via orthology, IEA based on ALX4 (Hsa), Alx4 (Mmu)
- Msx2 (msh homeobox 2): implicated via orthology, IEA based on MSX2 (Hsa), Msx2 (Mmu)
